Transcription factor: ZIK1 (zinc finger protein interacting with K protein 1)
Species: Homo sapiens
Database: ChEA3 tissue library, lymphatic
Content: genes co-expressed with the factor in samples of this tissue

Co-expressed genes (300):
ZNF416 ZNF724 AP1S3 ZNF79 FNBP1P1 ZNF681 NPAP1 CTD-3006G17.2 RP11-188C12.2 ZNF92 CYP1A2 AP003068.18 PTGES3L AC136289.1 TMEM105 APOBEC3F UBE3D ZSCAN2 SC22CB-1E7.1 WDR41 ABHD1 ZNF85 CDH18 HEATR6 TADA2A
MAGEB10 RP11-266L9.1 RP11-34P1.1 RBM23 AC004980.10 UGT8 OPRD1 ZNF808 RUBCN ZNF99 ZNF284 TSPAN19 ZNF551 ZBTB6 OLA1P2 SDE2 ZNF562 ZNF557 RP11-30L15.4 ZNF721 CYP3A43 CCDC77 MTND4P9 THAP6 KCTD18
ZNF24 LIN54 GLIPR1L2 RP11-169L17.3 UNGP1 PIK3CG CHAF1B LRRC74B RRP8 GYG2P1 NDUFAF6 BLM TERB2 SAMTOR ASB14 PABPC1P1 USP37 SLC7A6OS ZNF430 HNRNPRP1 CEP135 CTDSPL2 ZNF620 TATDN3 ZNF43
PSEN1 CREG2 KRT8P46 HSF5 RP11-386I23.1 RGS17P1 ZNF708 RP11-153M7.3 SLC52A1 ZNF543 AF111168.1 BCL2L14 ZNF141 AP4S1 MGAT4EP SLC60A1 RP5-961K14.2 CYFIP2 ZNF737 GGNBP1 CCDC62 SYNRG PIAS1 NIM1K NANOGNB
RP11-820K3.3 ZNF445 CTC-454I21.3 TLK1 NDE1 VENTXP4 DDX6 CATSPERG EPS15L1 TMPPE RPL7AP10 ZNF280C CNBD2 AKR1B10P2 RP11-333E13.2 ZNF568 RP13-130D24.1 ZIK1P1 RAD9B RP3-437C15.1 RBM14-RBM4 RP11-266I3.1 DCLRE1C TPM4P1 CPAP
ZNF607 CA6 RP11-849H4.2 RP11-712B9.6 AGBL1 HOATZ TCEANC2 NUAK2 ZNF175 GALNT8 ZNF606 ZNF180 ZSCAN12 ZNF8 AGO3 ZRANB3 HOOK3 MORC3 RP3-453I5.2 RP5-1049G16.4 PDCD6IPP2 OR52U1P ZNF100 DBR1 CTD-2262B20.1
ZNF256 TXLNB PLEKHF2 CCT6A2P FAM197Y2 ZNF714 RP11-111M22.2 TTC21A CABP4 TBCK RHBDD1 RP11-386M24.4 ZNF33B C8orf34 AK3P3 NDUFB8P2 CRLF3 ZKSCAN5 MDS2 CCDC127 CTB-20D2.1 KLHL33 AL023875.1 VRTN TRNT1
HNRNPA3P15 AC107081.1 NUDT6 PCBD2 ZNF594 ZNF184 FIRRM FBXL18 RPL3L ZNF292 XKR9 KRR1P1 ADGRD2 RPAP3 ZNF740 RP11-478C6.4 OR7E128P FAM178B IL2RA CLDN20 TMEM131L PIGW LHX4 PSMD10P1 ZNF776
TAF1A RP11-253I19.4 AMD1P4 PRDM2 RP11-597G23.1 WHAMM ZNF587B AL049794.1 KDM7A ZNF506 EIF4A2P2 SPIN3 BNIP3P28 COX7CP1 NCMAP CTBP2P6 FRMPD1 JARID2 PABPC1P3 KRT8P34 ZNF549 SDAD1 HPS5 AP005901.1 PAPOLG
ZSCAN16 AL645728.1 RP11-109N23.5 AC004953.1 AC073657.1 AC007347.1 YWHAQP5 THAP2 RP11-792A8.3 CBL RP11-322D14.1 EBAG9P1 WDR53 NONOP2 RP11-390M11.1 AC074141.3 RP11-383F6.1 AL590762.11 CALM2P2 PRMT8 LLPH PAIP1P1 PCDHB1 AC011742.3 FAM221B
AC006946.12 UTP23 ZBTB33 RP11-46H11.2 AL132640.1 RP5-1000K24.2 SNN ATP5MGL SIRAL1 IREB2 HTR1DP1 RP11-182I10.1 ZNF558 ZNF726 ODCP RP11-829H16.5 USF3 RP11-428G5.7 CNOT1 AC012513.4 ZCCHC7 PABPC1L2A AC110926.4 SNRPGP4 RPL7P41
FRMD7 CYP2B7P AC010522.1 TMPRSS11BNL SRSF12 NUCLEOLINP1 SLC36A3 TM4SF20 RPS17P5 HELQ CH17-60O17.11 IGHVII-44-2D RP5-867C24.1 CARINH GSPT2 RPL23AP35 AKR1D1 TEX10 FTLP10 PRSS40A CTHRC1P1 SLC13A4 TMEM156 MTCO2P2 ARHGAP19-SLIT1
